alanyl-tRNA aminoacylation
Schizosaccharomyces pombe, Gene Ontology annotations

The process of coupling alanine to alanyl-tRNA, catalyzed by alanyl-tRNA synthetase. The alanyl-tRNA synthetase is a class-II synthetases. The activated amino acid is transferred to the 3'-OH group of an alanine accetping tRNA.

Identifier: GO:0006419
Parent terms: is a tRNA aminoacylation for protein translation
Child terms with annotated genes: mitochondrial alanyl-tRNA aminoacylation (1)
Aspect: biological process
Evidence codes: IBA biological aspect of ancestor; IEA electronic annotation

Genes annotated directly (1):
- ala1 (alanine--tRNA (Ala) ligase Ala1): involved in, IEA; IBA
